Gene list: sugars
Species: Homo sapiens
Database: Harmonizome dataset GeneRIF Biological Term Annotations
Set type: biological term
Association: gene-biological term associations from literature-supported statements describing functions of genes
Measurement: association by literature curation

Genes (19):
ADAMTS13, APP, B3GNT8, BSG, CST7, DEFB4A, FOLH1, GPR17, HS6ST1, NUDT5, SFTPA1, SLC2A1, SLC2A2, SLC2A9, SLC5A1, SLC5A4, TAS1R2, TYMP, VWF
